Organism: Homo sapiens
Source: ChEA3 tissue library, prostate
Content: genes co-expressed with the factor in samples of this tissue

Co-expressed genes (300):
CHERP, MTA2, KHSRP, NUP62, IPO4, STK35, PPAN, ZNF668, NF2, RAB8A, H2AX, CSTF2, INCENP, AKT1S1, ZNF628, KATNB1, POM121, DDA1, ZNF777, CABLES2, CCDC86, ALAS1, SLC38A12, FOXK2, SART1,
WIZ, CLUH, TNPO2, HCFC1, CENPB, NOP2, RRS1, UBE2O, POFUT1, EIF3B, MYBBP1A, ELAVL1, SND1, MBOAT7, NCAPH, ATP13A1, PRELID1, BORCS8-MEF2B, PDAP1, EIF4G1, NR2F6, TUBG1, AP2A1, SH3GL1, MTHFD1,
FARSA, TTYH2, HNRNPM, GMIP, TRAP1, ZNF865, SMARCA4, PRRC2A, CDC37, TOP1MT, GOT2, CSNK1G2, HIRA, TUBB, SPATA2, ZWINT, ADGRL1, AHSA1, MRPS34, LETM1, DOHH, GNAZ, FTSJ3, NONO, C11orf24,
APBA2, INTS13, PES1, BUB1, CHAF1A, ZNF324B, ALG3, DNAAF5, TBX1, ILF3, RPUSD1, PGAM5, HGH1, VARS1, LSM14B, GCN1, IRAK1, TIMM44, PTBP1, ZNF768, DNMT1, KIF18B, NRSN2, SACK1H, CCDC124,
DBNDD1, COX10, MED26, POM121C, PDCD11, HNRNPUL2-BSCL2, SRPK1, SF3B3, PTDSS1, ASF1B, CDR2L, CIT, EPS15L1, DDX54, RNF4, CLPB, CEP131, KPNA2, DCAF7, BRMS1, ZNF317, ZNF598, CNOT3, U2AF2, GTF2F1,
NCLN, SAP130, EIF3G, POLD1, ERCC6L, POLR1A, NME2, JPT1, DNAJC11, PDXP, DBN1, DOT1L, EPOP, IMPDH1, ZBTB9, LONP1, CTB-50L17.10, PRMT5, TRIM28, ANKRD13B, EZH2, CAD, PPP6R1, LARP1, SGTA,
PPDPF, TICRR, ZNF296, NT5DC2, E2F8, ADNP2, CCNE1, PLAGL2, KPNB1, DNMT3B, YTHDF1, CBX2, SKP2, RUVBL2, PROSER1, SLC25A19, CDC45, DCTPP1, ARMC7, MLLT1, SPINDOC, CBX6, INTS2, PRKCSH, CA5BP1,
NOP14, RAB1B, CCAR2, PSMD3, KIFC1, ALYREF, ELAC2, FAM86C1P, GMEB2, BUB1B, RNF10, USP22, POLD2, COLGALT1, TEDC2, PRKACA, DHX38, UPF1, SF3B2, PRR11, NDUFB10, CTDP1, HJURP, TSR1, CNOT9,
WDR4, PRPF19, SCARB1, SF3A1, POLA2, MRPL4, PNPO, HNRNPL, ARHGAP11A, TAF4, POLQ, STIP1, ATP6V0C, TDP1, KCTD5, R3HDM1, UBA1, PSMF1, AXIN1, XPO7, PIK3R2, SLC10A3, ZNF319, GPI, SSRP1,
EIF5, CHCHD10, SMARCB1, SCAF1, HASPIN, TROAP, CCNF, CKAP5, ZBTB45, CNOT1, CTU2, DAG1, VAPB, GTPBP3, ACLY, LMNB2, TMEM250, ELK1, ATAD3A, TOMM40, NELFCD, MAK16, DDX41, TTLL12, SRM,
MYBL2, CDC25A, ZSCAN22, CBX1, MYPOP, RRP1B, DCPS, BABAM1, RAVER1, RAB35, CLPP, PLK1, PSME3, PCNA, TACC3, PSMD2, FEN1, DHX16, DDIAS, SENP3, SLX9, PRICKLE3, SF3A2, LRRC45, SMARCD2,
AIFM1, SUPT16H, EIF4A1, TOMM34, AMER1, RNF126, RANGAP1, EFTUD2, FOXM1, ALKBH5, DDX39A, MSL3B, LHX2, CDKN3, SAPCD2, TIMELESS, SCYL1, RPAP1, UBE2M, NSF, TOMM70, PRPF31, ULBP3, SMPD4, NKRF

Transcription factor: GATAD2A (GATA zinc finger domain containing 2A)
